# Acute biphenotypic leukemia

Organism: Homo sapiens
Source: DisGeNET, all sources
Class: Neoplastic Process

Score below 0.1, mostly text-mined (45):
KMT2A, ABL1, FLT3, BCR, HOXA9, MTTP, TRBV20OR9-2, KAT6A, NCOA2, ANPEP, BMI1, CD33, CD34, CD79A, CDKN2B, CSF2, CSF3, DNASE1, ERG, ETV6, IGFBP7, IGH, IL3, IL6, IL6ST,
KIT, MPO, GNE, NUP98, ABCB1, PSMB6, WT1, YY1, KMT2D, CCNA1, KMT2B, LRPPRC, MRPL28, SUB1, DLL1, NXT1, BAALC, CT45A2, COMMD3-BMI1, H3P9

UMLS: C0023464
